TG(20:2n6/15:0/20:4(5Z,8Z,11Z,14Z))
Homo sapiens, Harmonizome dataset HMDB Metabolites of Enzymes

Link: http://www.hmdb.ca/metabolites/HMDB53279
Set type: metabolite
Association: protein-metabolite associations by manual literature curation
Measurement: association by literature curation

Genes (34):
LIPC, LIPG, CPT1A, PNLIPRP2, DGAT1, PNPLA4, SLC27A1, LIPE, P4HB, MOGAT3, APOA4, CD36, CETP, APOA1, PNLIP, CEL, CES1, CPT1B, LIPA, PNPLA3, APOA5, PNLIPRP1, DGAT2, MGLL, PLB1,
MOGAT2, APOB, MTTP, CPT2, APOC3, MOGAT1, LPL, APOE, LIPF
